Secondary Parkinson Disease
Homo sapiens, Enrichr library DisGeNET

Set type: genes associated with a disease
Resource: https://www.disgenet.org

Genes (11):
- ATP13A2 (ATPase cation transporting 13A2)
- ABCB1 (ATP binding cassette subfamily B member 1)
- TFAM (transcription factor A, mitochondrial)
- PON1 (paraoxonase 1)
- GDNF (glial cell derived neurotrophic factor)
- RGS2 (regulator of G protein signaling 2)
- SHH (sonic hedgehog signaling molecule)
- NOS2 (nitric oxide synthase 2)
- CNR2 (cannabinoid receptor 2)
- HLA-A (major histocompatibility complex, class I, A)
- PRKN (parkin RBR E3 ubiquitin protein ligase)
